LSM14A (Homo sapiens): relations recorded in curated interaction databases

LSM14A interacts with ACTA1 (IntAct) [PMID 26184334]; AGO1 (BioGRID) [PMID 29395067]; AGO2 (BioGRID) [PMID 29395067]; AGO3 (BioGRID) [PMID 29395067]; AHCY (IntAct) [PMID 28877994]; AHSA1 (BioGRID) [PMID 26693507]; ALG13 (BioGRID) [PMID 29395067]; ANGEL1 (BioGRID) [PMID 35271311]; ANKHD1 (BioGRID) [PMID 29395067]; ANKRD17 (BioGRID) [PMID 29395067]; APEX1 (BioGRID) [PMID 28986522]; ARHGAP11B (IntAct/BioGRID) [PMID 32203420]; ARHGAP17 (BioGRID) [PMID 35831314]; ARHGAP18 (BioGRID) [PMID 35271311]; ARHGAP23 (IntAct/BioGRID) [PMID 32203420]; ATG16L1 (BioGRID) [PMID 30196744]; ATXN2 (IntAct/BioGRID) [PMID 24981860, 26184334, 29395067]; ATXN2L (IntAct) [PMID 26184334]; BMI1 (IntAct/BioGRID) [PMID 34316702]; C1QBP (IntAct/BioGRID) [PMID 26184334, 29510985, 35271311]; CAPRIN1 (BioGRID) [PMID 29395067]; CARMIL1 (BioGRID) [PMID 35831314]; CCNF (BioGRID) [PMID 36114006]; CD274 (BioGRID) [PMID 32941674]; CDK19 (IntAct/BioGRID) [PMID 32707033].
LSM14A interacts with CDK7 (IntAct/BioGRID) [PMID 32707033]; CDKL2 (IntAct/BioGRID) [PMID 32707033]; CDKL3 (IntAct/BioGRID) [PMID 32707033]; CELF1 (BioGRID) [PMID 29395067]; CEP135 (IntAct) [PMID 35709258]; CEP85 (BioGRID) [PMID 29395067]; CFTR (IntAct) [PMID 36012204]; CIC (BioGRID) [PMID 29844126]; CIRBP (BioGRID) [PMID 22939629]; CLTA (BioGRID) [PMID 35271311]; CNOT1 (BioGRID) [PMID 29395067]; CNOT10 (BioGRID) [PMID 29395067]; CNOT2 (BioGRID) [PMID 29395067]; CNOT3 (BioGRID) [PMID 29395067]; CNOT4 (BioGRID) [PMID 29395067]; CNOT6 (BioGRID) [PMID 29395067]; CNOT9 (BioGRID) [PMID 29395067]; COL8A1 (BioGRID) [PMID 33961781]; CPEB1 (IntAct/BioGRID) [PMID 35140242]; CPEB4 (BioGRID) [PMID 29395067]; CRB1 (IntAct) [PMID 26184334]; CSNK2A1 (IntAct/BioGRID) [PMID 22113938]; CTTN (IntAct) [PMID 28877994]; DAP3 (BioGRID) [PMID 35271311]; DAZL (BioGRID) [PMID 29395067].
LSM14A interacts with DCAF4 (BioGRID) [PMID 37689310]; DCP1A (BioGRID) [PMID 24981860, 29395067, 29510985]; DCP1B (IntAct/BioGRID) [PMID 24981860, 26184334, 29395067]; DDX1 (BioGRID) [PMID 22939629]; DDX3X (BioGRID) [PMID 29395067]; DDX6 (IntAct/BioGRID) [PMID 24981860, 26184334, 29395067, 29510985, 35271311]; DHX9 (IntAct) [PMID 26184334]; DOT1L (BioGRID) [PMID 35850772]; E2F4 (BioGRID) [PMID 35253629]; EDC3 (IntAct/BioGRID) [PMID 24981860, 26184334, 29395067, 29510985]; EDC4 (IntAct/BioGRID) [PMID 24981860, 26184334, 29395067, 29510985]; EGFR (BioGRID) [PMID 28065597]; EIF4E (BioGRID) [PMID 35271311]; EIF4ENIF1 (IntAct/BioGRID) [PMID 26184334, 29395067, 29510985, 35271311]; ELAVL1 (BioGRID) [PMID 19322201]; ENG (IntAct/BioGRID) [PMID 31540324]; ESR1 (IntAct/BioGRID) [PMID 31527615]; ESR2 (BioGRID) [PMID 29509190]; FAM120A (BioGRID) [PMID 29395067]; FAM120C (BioGRID) [PMID 29395067]; FBL (BioGRID) [PMID 34079125]; FBP1 (BioGRID) [PMID 32041737]; FMR1 (BioGRID) [PMID 29395067]; FUBP3 (BioGRID) [PMID 29395067]; FXR1 (BioGRID) [PMID 29395067].
LSM14A interacts with FXR2 (IntAct/BioGRID) [PMID 26184334, 29395067, 35271311]; G3BP1 (IntAct/BioGRID) [PMID 26184334, 26777405, 29395067]; G3BP2 (IntAct/BioGRID) [PMID 26184334, 29395067]; GADD45GIP1 (BioGRID) [PMID 35271311]; GAGE2D (BioGRID) [PMID 33961781]; GAGE8 (BioGRID) [PMID 33961781]; GARRE1 (BioGRID) [PMID 29395067]; GIGYF1 (BioGRID) [PMID 29395067]; GTPBP1 (BioGRID) [PMID 29395067]; HDAC2 (BioGRID) [PMID 30737378]; HECW2 (BioGRID) [PMID 24163370]; HELZ (BioGRID) [PMID 29395067]; HEXIM1 (BioGRID) [PMID 29845934]; HNRNPA1 (BioGRID) [PMID 35271311]; HNRNPA3 (BioGRID) [PMID 35271311]; HNRNPAB (BioGRID) [PMID 35271311]; HNRNPDL (BioGRID) [PMID 22939629]; HNRNPH1 (BioGRID) [PMID 22939629]; HNRNPH2 (IntAct) [PMID 26184334]; HNRNPL (BioGRID) [PMID 22939629, 28611215, 35271311]; HNRNPR (BioGRID) [PMID 35271311]; HNRNPU (BioGRID) [PMID 22939629, 35271311]; HSP90AA1 (IntAct) [PMID 26184334]; IFI27L1 (BioGRID) [PMID 33961781]; IGF2BP1 (BioGRID) [PMID 29395067].
LSM14A interacts with IGF2BP2 (BioGRID) [PMID 29395067]; IGF2BP3 (BioGRID) [PMID 35271311]; ILF3 (BioGRID) [PMID 35271311]; INSIG1 (BioGRID) [PMID 32322062]; INSIG2 (BioGRID) [PMID 32322062]; ITFG1 (BioGRID) [PMID 25437307]; IVNS1ABP (IntAct) [PMID 26184334]; KIF2C (BioGRID) [PMID 33961781]; KLF15 (IntAct/BioGRID) [PMID 35140242]; KLF16 (IntAct/BioGRID) [PMID 35140242]; KLF5 (IntAct/BioGRID) [PMID 35140242]; KLF8 (IntAct/BioGRID) [PMID 35140242]; LARP1B (BioGRID) [PMID 29395067]; LARP4B (BioGRID) [PMID 29395067]; LARP7 (BioGRID) [PMID 29845934]; LBR (BioGRID) [PMID 35271311]; LCTL (IntAct) [PMID 26184334]; LSM1 (BioGRID) [PMID 29395067, 29510985, 35271311]; LSM12 (IntAct/BioGRID) [PMID 24981860, 26184334, 29395067]; LSM14B (IntAct/BioGRID) [PMID 26184334, 29395067, 35271311]; LSM2 (IntAct/BioGRID) [PMID 26184334, 29510985]; LSM3 (BioGRID) [PMID 29510985]; LSM4 (BioGRID) [PMID 29510985]; LSM6 (BioGRID) [PMID 29510985]; LSM7 (BioGRID) [PMID 29510985].
LSM14A interacts with MAP1B (IntAct) [PMID 26184334]; MAP2K5 (IntAct/BioGRID) [PMID 32707033]; MAP3K2 (IntAct/BioGRID) [PMID 32707033]; MAPK8 (IntAct/BioGRID) [PMID 32707033]; MAPRE1 (BioGRID) [PMID 34079125]; MAPT (IntAct) [PMID 35063084]; MARF1 (BioGRID) [PMID 29395067]; MARK3 (IntAct/BioGRID) [PMID 32707033]; MCRIP1 (IntAct) [PMID 26184334]; MCRIP2 (IntAct) [PMID 26184334]; MEPCE (BioGRID) [PMID 29845934]; MEX3A (BioGRID) [PMID 29395067]; MEX3B (BioGRID) [PMID 29395067]; MICALL2 (BioGRID) [PMID 36307841]; MKRN2 (BioGRID) [PMID 29395067]; MOV10 (BioGRID) [PMID 29395067]; MRPL1 (BioGRID) [PMID 35271311]; MRPL12 (BioGRID) [PMID 35271311]; MRPL14 (BioGRID) [PMID 35271311]; MRPL20 (BioGRID) [PMID 35271311]; MRPL42 (BioGRID) [PMID 35271311]; MRPL48 (BioGRID) [PMID 35271311]; MRPL53 (BioGRID) [PMID 35271311]; MRPS22 (BioGRID) [PMID 35271311]; MRPS27 (BioGRID) [PMID 35271311].
LSM14A interacts with MRPS30 (BioGRID) [PMID 35271311]; MRPS7 (BioGRID) [PMID 35271311]; MYC (BioGRID) [PMID 35013218]; MYCBP2 (IntAct/BioGRID) [PMID 21653829]; MYCN (BioGRID) [PMID 35013218]; MYH4 (IntAct) [PMID 26184334]; NAA40 (BioGRID) [PMID 33916271]; NAPA (IntAct) [PMID 28877994]; NAPG (IntAct) [PMID 28877994]; NTRK1 (BioGRID) [PMID 25921289]; NUAK1 (IntAct/BioGRID) [PMID 32707033]; NUFIP2 (IntAct/BioGRID) [PMID 26184334, 29395067]; NUP37 (IntAct/BioGRID) [PMID 24981860]; NUP42 (BioGRID) [PMID 29395067]; OGT (BioGRID) [PMID 32994395]; OTUD4 (BioGRID) [PMID 29395067]; PABPC1 (IntAct) [PMID 26184334]; PABPC3 (IntAct) [PMID 26184334]; PABPC4 (IntAct) [PMID 26184334]; PARP12 (BioGRID) [PMID 29395067]; PATL1 (IntAct/BioGRID) [PMID 26184334, 29395067, 29510985]; PC (BioGRID) [PMID 35831314]; PDK1 (IntAct/BioGRID) [PMID 32707033]; PEA15 (BioGRID) [PMID 33961781]; PHACTR3 (IntAct/BioGRID) [PMID 28330616].
LSM14A interacts with PHGDH (IntAct) [PMID 28877994]; PLEKHA4 (BioGRID) [PMID 31091453]; PLEKHA7 (IntAct) [PMID 28877994]; PRKN (BioGRID) [PMID 35256949]; PRMT1 (BioGRID) [PMID 29395067, 29510985, 34728620, 35271311]; PRMT8 (IntAct/BioGRID) [PMID 26186194, 28514442, 33961781]; PRPF31 (IntAct) [PMID 26184334]; PRRC2A (BioGRID) [PMID 29395067]; PRRC2B (BioGRID) [PMID 29395067]; PRRC2C (BioGRID) [PMID 29395067]; PTBP3 (IntAct) [PMID 22575643]; PTCH1 (BioGRID) [PMID 26885983]; PUM1 (BioGRID) [PMID 29395067]; PUM2 (BioGRID) [PMID 29395067]; R3HDM1 (BioGRID) [PMID 29395067]; RAE1 (BioGRID) [PMID 15851029]; RAF1 (BioGRID) [PMID 36244648]; RBM47 (BioGRID) [PMID 29395067]; RBMS1 (BioGRID) [PMID 29395067]; RC3H1 (BioGRID) [PMID 29395067]; RC3H2 (BioGRID) [PMID 29395067]; RECQL4 (BioGRID) [PMID 29229926]; RIGI (BioGRID) [PMID 32513696]; RNF113A (BioGRID) [PMID 35819319]; RNF214 (BioGRID) [PMID 29395067].
LSM14A interacts with RPL13A (IntAct) [PMID 26184334]; RPL14 (IntAct) [PMID 26184334]; RPL24 (IntAct) [PMID 26184334]; RPL29 (IntAct) [PMID 26184334]; RPL7 (IntAct) [PMID 26184334]; RPLP0 (IntAct) [PMID 26184334]; RPN1 (IntAct) [PMID 28877994]; RPRD1B (IntAct) [PMID 28877994]; RPS13 (IntAct) [PMID 26184334]; RPS18 (IntAct) [PMID 26184334]; RPS3 (IntAct) [PMID 26184334]; RPS4X (IntAct) [PMID 26184334]; RPS8 (IntAct) [PMID 26184334]; RPSA (IntAct) [PMID 28877994]; RRBP1 (IntAct) [PMID 28877994]; RSPRY1 (IntAct) [PMID 28877994]; RYBP (IntAct/BioGRID) [PMID 34316702]; SAFB (IntAct) [PMID 28877994]; SCYL1 (IntAct/BioGRID) [PMID 32707033]; SDC4 (IntAct) [PMID 28877994]; SEC13 (IntAct) [PMID 28877994]; SEC23A (IntAct) [PMID 28877994]; SEC23B (IntAct) [PMID 28877994]; SEC24C (IntAct) [PMID 28877994]; SEC31A (BioGRID) [PMID 35831314].
LSM14A interacts with SECISBP2 (BioGRID) [PMID 29395067]; SEH1L (IntAct) [PMID 28877994]; SEMA7A (IntAct) [PMID 28877994]; SEPHS1 (IntAct) [PMID 28877994]; SEPTIN2 (IntAct) [PMID 28877994]; SEPTIN7 (IntAct) [PMID 28877994]; SEPTIN9 (BioGRID) [PMID 30975701]; SERPINH1 (IntAct) [PMID 28877994]; SET (IntAct) [PMID 28877994]; SETD1A (IntAct) [PMID 28877994]; SF1 (IntAct) [PMID 28877994]; SFPQ (IntAct/BioGRID) [PMID 26184334, 28514442, 28877994, 33961781]; SGF29 (IntAct) [PMID 28877994]; SGTA (IntAct) [PMID 28877994]; SH3GL1 (IntAct) [PMID 28877994]; SH3KBP1 (IntAct) [PMID 28877994]; SHKBP1 (IntAct) [PMID 28877994]; SIPA1L3 (IntAct) [PMID 28877994]; SLBP (IntAct) [PMID 28877994]; SLC16A11 (IntAct) [PMID 28666119]; SMG1 (BioGRID) [PMID 29395067]; SMG5 (BioGRID) [PMID 29395067]; SMG7 (BioGRID) [PMID 29395067]; SMG8 (BioGRID) [PMID 29395067]; SMN1 (IntAct) [PMID 28877994].
LSM14A interacts with SMN2 (IntAct) [PMID 28877994]; SMTN (IntAct) [PMID 28877994]; SNAI1 (BioGRID) [PMID 29331416]; SNRNP70 (IntAct) [PMID 28877994]; SNRPD3 (IntAct) [PMID 26184334]; SNW1 (IntAct) [PMID 28877994]; SNX9 (IntAct) [PMID 28877994]; SORBS1 (IntAct) [PMID 28877994]; SORBS2 (IntAct) [PMID 28877994]; SORT1 (IntAct/BioGRID) [PMID 26496610]; SOX15 (IntAct/BioGRID) [PMID 35140242]; SOX2 (BioGRID) [PMID 34732716]; SOX5 (IntAct/BioGRID) [PMID 35140242]; SOX6 (IntAct/BioGRID) [PMID 35140242]; SPATS2L (BioGRID) [PMID 29395067]; SPINT1 (IntAct) [PMID 28877994]; SPTAN1 (IntAct) [PMID 28877994]; SPTBN1 (IntAct) [PMID 28877994]; SQSTM1 (IntAct) [PMID 28877994]; SRC (IntAct) [PMID 28877994]; SRRM2 (IntAct) [PMID 26184334, 28877994]; SRRT (IntAct) [PMID 28877994]; SSR1 (IntAct) [PMID 28877994]; STAU2 (BioGRID) [PMID 29395067]; STOML2 (IntAct) [PMID 28877994].
LSM14A interacts with STON2 (IntAct) [PMID 28877994]; STRAP (IntAct/BioGRID) [PMID 28514442]; SUGT1 (BioGRID) [PMID 35831314]; SYNCRIP (BioGRID) [PMID 22939629, 29395067, 35271311]; TAF15 (BioGRID) [PMID 29395067]; TAGLN (IntAct) [PMID 32774160]; TCERG1 (BioGRID) [PMID 35271311]; TDRD3 (BioGRID) [PMID 29395067]; TESK1 (IntAct/BioGRID) [PMID 32707033]; TLX2 (IntAct/BioGRID) [PMID 35140242]; TLX3 (IntAct/BioGRID) [PMID 35140242]; TMC4 (BioGRID) [PMID 33961781]; TMEM14B (BioGRID) [PMID 33961781]; TNRC6B (BioGRID) [PMID 29395067]; TOP3B (BioGRID) [PMID 29395067]; TP53 (BioGRID) [PMID 25144556]; TRIB2 (IntAct/BioGRID) [PMID 32707033]; TRIM56 (BioGRID) [PMID 29395067]; TRIM67 (BioGRID) [PMID 36215168]; TSSK6 (IntAct/BioGRID) [PMID 32707033]; TUT4 (BioGRID) [PMID 29395067]; UBAP2 (BioGRID) [PMID 29395067]; UBAP2L (BioGRID) [PMID 29395067]; UBQLN2 (BioGRID) [PMID 30442662]; UFL1 (BioGRID) [PMID 32807901].
LSM14A interacts with UNK (BioGRID) [PMID 29395067]; UPF1 (BioGRID) [PMID 29395067]; USP10 (BioGRID) [PMID 29395067]; VDAC3 (BioGRID) [PMID 35271311]; XPO1 (BioGRID) [PMID 26673895]; XRN1 (BioGRID) [PMID 29395067]; YBX1 (IntAct/BioGRID) [PMID 26184334, 35271311]; YTHDF1 (BioGRID) [PMID 29395067]; YTHDF2 (BioGRID) [PMID 29395067]; YTHDF3 (BioGRID) [PMID 29395067]; ZBTB10 (BioGRID) [PMID 30629181]; ZC3H18 (BioGRID) [PMID 29298432]; ZC3H7A (BioGRID) [PMID 29395067, 30995489]; ZC3HAV1 (BioGRID) [PMID 29395067]; ZCCHC3 (BioGRID) [PMID 29395067]; ZFR (BioGRID) [PMID 35271311]; ZRANB1 (BioGRID) [PMID 35944360].